Organism: Homo sapiens
Source: singleCellBase
Tissue: Lung

Markers, PMID 32109386 (43):
- ADAMTS1 (ADAM metallopeptidase with thrombospondin type 1 motif 1)
- ASPSCR1 (ASPSCR1 tether for SLC2A4, UBX domain containing)
- ATP11A (ATPase phospholipid transporting 11A)
- BAMBI (BMP and activin membrane bound inhibitor)
- CA2 (carbonic anhydrase 2)
- CD36 (CD36 molecule (CD36 blood group))
- CLDN2 (claudin 2)
- CLDN6 (claudin 6)
- COL9A3 (collagen type IX alpha 3 chain)
- CPM (carboxypeptidase M)
- EDNRB (endothelin receptor type B)
- EEF1A1 (eukaryotic translation elongation factor 1 alpha 1)
- ETV5 (ETS variant transcription factor 5)
- FTL (ferritin light chain)
- GSTM3 (glutathione S-transferase mu 3)
- HAS3 (hyaluronan synthase 3)
- HNRNPA1 (heterogeneous nuclear ribonucleoprotein A1)
- ID2 (inhibitor of DNA binding 2)
- IGFBP7 (insulin like growth factor binding protein 7)
- MARCKSL1 (MARCKS like 1)
- MEST (mesoderm specific transcript)
- MFSD2A (MFSD2 lysolipid transporter A, lysophospholipid)
- NOTUM (notum, palmitoleoyl-protein carboxylesterase)
- NPC2 (NPC intracellular cholesterol transporter 2)
- NPM1 (nucleophosmin 1)
- NREP (neuronal regeneration related protein)
- PIK3C2G (phosphatidylinositol-4-phosphate 3-kinase catalytic subunit type 2 gamma)
- RPL11 (ribosomal protein L11)
- RPL3 (ribosomal protein L3)
- RPL5 (ribosomal protein L5)
- RPL6 (ribosomal protein L6)
- RPLP0 (ribosomal protein lateral stalk subunit P0)
- RPS
- RPS23 (ribosomal protein S23)
- RPS3A (ribosomal protein S3A)
- SFTA3 (surfactant associated 3)
- SFTPC (surfactant protein C)
- SLC34A2 (solute carrier family 34 member 2)
- TESC (tescalcin)
- TMSB10 (thymosin beta 10)
- TPD52L1 (TPD52 like 1)
- TPM1 (tropomyosin 1)
- WIF1 (Wnt inhibitory factor 1)

Markers, PMID 32042191 (4):
DES, CD163, CD33, CD14

Markers, PMID 32109386 (43):
SLC4A4 SERPINF1 CYTL1 GDF15 RNU12 STEAP4 KLHL24 VIM SCUBE2 ERP27 PCDH20 AARD CFTR DSTN PTP4A1 RAMP2 C16orf89 IFITM2 CCL21 IFITM3 CXCL17 NDRG LMO3 CFHR1 SFTA2
CYB5A RNASE1 PTP4A2 C3 HOPX SERPINI1 CLU FMO2 CFH HPGD XBP1 SCGB3A2 HNMT SSR4 SFTPB TMSB4X MGST1 SPINK1

Cell type: Progenitor cells, Lung
Subtypes: Bud tip progenitor; Mesenchymal progenitors; Secretory progenitor
Papers: In Vitro and In Vivo Development of the Human Airway at Single-Cell Resolution | Regenerative lineages and immune-mediated pruning in lung cancer metastasis
